GO term: CCR4-NOT core complex
Species: Xenopus laevis
Database: Gene Ontology annotations
Description: The core of the CCR4-NOT complex. In Saccharomyces the CCR4-NOT core complex comprises Ccr4p, Caf1p, Caf40p, Caf130p, Not1p, Not2p, Not3p, Not4p, and Not5p.
Identifier: GO:0030015
Parent terms: is a intracellular protein-containing complex; part of CCR4-NOT complex
Aspect: cellular component
Evidence codes: IEA electronic annotation

Genes annotated directly: part of, IEA (5):
cnot1.L, cnot2.S, cnot1.S, cnot3.S, cnot3.L
